Organism: Rattus norvegicus
Source: miRDB v6.0
Method: targets predicted by MirTarget, scored from 50 to 100; a score above 80 is most likely real

Predicted targets, score 80 to 90 (7):
Dbt, Tll1, Scn5a, Tmem144, Hltf, Grpel1, Klhl42

Predicted targets, score 90 to 100 (3):
- Txn2 (thioredoxin 2)
- Utp15 (UTP15, small subunit processome component)
- Rasl12 (RAS-like, family 12)

microRNA: rno-miR-1839-3p
